Organism: Homo sapiens
Source: MSigDB C2, Enrichment Map gene sets

Genes (7):
JAK1, JAK3, SOCS3, STAT1, STAT3, STAT5B, TYK2

Pathway: BIOCARTA_IL22BP_PATHWAY
